Organism: Homo sapiens
Source: miEAA, miRWalk Pathways mature

microRNAs (9):
hsa-miR-106b-5p, hsa-miR-122-5p, hsa-miR-124-3p, hsa-miR-15b-5p, hsa-miR-181a-5p, hsa-miR-197-3p, hsa-miR-222-3p, hsa-miR-34a-5p, hsa-miR-877-5p

microRNA set: hsa00730 Thiamine metabolism
